Gene set: Rpd3S complex
Species: Homo sapiens
Database: Enrichr library Jensen COMPARTMENTS
Set type: proteins located in a subcellular compartment
Resource: http://compartments.jensenlab.org/

Genes (45):
ATOH7, CDK7, CHD1, CLC, EGLN2, H4C1, H4C12, H4C13, H4C14, H4C15, H4C16, H4C2, H4C3, H4C4, H4C5, H4C6, H4C8, H4C9, HDAC1, HDAC2, HDAC3, HDAC8, HNRNPL, ISYNA1, KAT5,
LARGE1, MATN3, MORF4L1, MRGBP, MXD1, NSD1, PHF12, POLR2A, PTPRJ, SAP30, SETD1A, SETD2, SIDT1, SUDS3, SUPT16H, SUPT4H1, SUPT5H, TCEA1, TCEA2, TCEA3
